Organism: Gallus gallus
Source: Gene Ontology annotations
Aspect: cellular component
Evidence codes: IEA electronic annotation

Genes annotated directly (1):
- ITGB1: part of, IEA

GO term: integrin alpha10-beta1 complex
An integrin complex that comprises one alpha10 subunit and one beta1 subunit.
Identifier: GO:0034680
Synonyms: alpha10-beta1 integrin complex
Parent terms: is a integrin complex
